Organism: Homo sapiens
Source: Harmonizome dataset GAD Gene-Disease Associations
Set type: disease
Association: gene-disease associations curated from genetic association studies
Measurement: genetic association by data aggregation from genome-wide association and other genetic association studies

Genes (11):
- TANC1 (tetratricopeptide repeat, ankyrin repeat and coiled-coil containing 1)
- ASCC3 (activating signal cointegrator 1 complex subunit 3)
- LRRTM4 (leucine rich repeat transmembrane neuronal 4)
- ADGRL3 (adhesion G protein-coupled receptor L3)
- ARHGAP20 (Rho GTPase activating protein 20)
- NCOA2 (nuclear receptor coactivator 2)
- SPARCL1 (SPARC like 1)
- DNAAF4 (dynein axonemal assembly factor 4)
- CACNA2D1 (calcium voltage-gated channel auxiliary subunit alpha2delta 1)
- ZNF385D (zinc finger protein 385D)
- MIPEP (mitochondrial intermediate peptidase)

Gene set: carotid arteries
A key artery located in the front of the neck that carries blood from the heart to the brain. Cholesterol plaques on the inner wall of the carotid artery can lead to stroke. (BRENDA Tissue and Enzyme Source Ontology, BTO_0000168)
